Organism: Homo sapiens
Source: Enrichr library Rummagene transcription factors
Set type: gene sets mined from supplementary tables of open-access papers
Resource: https://rummagene.com/

Genes (32):
- OLFM1 (olfactomedin 1)
- PTGDR (prostaglandin D2 receptor)
- FOXC1 (forkhead box C1)
- CHAMP1 (chromosome alignment maintaining phosphoprotein 1)
- TMC6 (transmembrane channel like 6)
- LSM4 (LSM4 homolog, U6 small nuclear RNA and mRNA degradation associated)
- FAM3D (FAM3 metabolism regulating signaling molecule D)
- ADAD2 (adenosine deaminase domain containing 2)
- STRA6 (signaling receptor and transporter of retinol STRA6)
- TASL (TLR adaptor interacting with endolysosomal SLC15A4)
- RGL2 (ral guanine nucleotide dissociation stimulator like 2)
- PITPNM1 (phosphatidylinositol transfer protein membrane associated 1)
- ZC3H15 (zinc finger CCCH-type containing 15)
- ARHGAP29 (Rho GTPase activating protein 29)
- CPA3 (carboxypeptidase A3)
- HINT3 (histidine triad nucleotide binding protein 3)
- HSPBP1 (HSPA (Hsp70) binding protein 1)
- TUFM (Tu translation elongation factor, mitochondrial)
- FAM50A (family with sequence similarity 50 member A)
- MAPK10 (mitogen-activated protein kinase 10)
- SNAP47 (synaptosome associated protein 47)
- SLC11A1 (solute carrier family 11 member 1)
- GLOD4 (glyoxalase domain containing 4)
- PI15 (peptidase inhibitor 15)
- PCDH9 (protocadherin 9)
- TMUB1 (transmembrane and ubiquitin like domain containing 1)
- PRPF3 (pre-mRNA processing factor 3)
- ZBTB24 (zinc finger and BTB domain containing 24)
- SAR1B (secretion associated Ras related GTPase 1B)
- ANKRD42 (ankyrin repeat domain 42)
- KLK6 (kallikrein related peptidase 6)
- POU2F2 (POU class 2 homeobox 2)

Set: PMC10243915-uxad037 Suppl Supplementary Table S1B-Table s3b.pdf-164-ZXDC ZXDC
Study: PMC10243915
